Organism: Homo sapiens
Source: Probes & Drugs

Targets (9):
- ASPH (aspartate beta-hydroxylase): biochemical pActivity 5.96
- BAD (BCL2 associated agonist of cell death): biochemical pActivity 7.26
- BCL2 (BCL2 apoptosis regulator): inhibitor, antagonist; biochemical pActivity 9.0; drug target
- BCL2L1 (BCL2 like 1): biochemical pActivity 8.37
- BCL2L11 (BCL2 like 11): biochemical pActivity 8.37
- BCL2L2 (BCL2 like 2): inhibitor; biochemical pActivity 7.16
- CCND1 (cyclin D1): inhibitor
- CYP2C9 (cytochrome P450 family 2 subfamily C member 9): biochemical pActivity 5.82
- MCL1 (MCL1 apoptosis regulator, BCL2 family member): biochemical pActivity 6.28

Compound: NAVITOCLAX
